# nuclear envelope organization

Organism: Schizosaccharomyces pombe
Source: Gene Ontology annotations
Aspect: biological process
Evidence codes: EXP inferred from experiment; IBA biological aspect of ancestor; IEA electronic annotation; IMP mutant phenotype; ISO sequence orthology; TAS traceable author statement

A process that is carried out at the cellular level which results in the assembly, arrangement of constituent parts, or disassembly of the nuclear envelope.

Genes annotated directly (8):
- apq12 (nuclear membrane organization protein Apq12): involved in, IMP PMID:22042620
- bqt4 (integral nuclear inner membrane protein Bqt4): involved in, IMP PMID:38825008
- brr6 (nuclear envelope protein Brr6/Brl1): involved in, IMP PMID:22042620; IEA; IBA
- cmp7 (ESCRT III complex subunit): involved in, EXP (happens during mitotic anaphase B) PMID:37783794
- fin1 (NIMA-like serine/threonine protein kinase Fin1): involved in, IMP PMID:11927555
- nem2 (protein phosphatase regulator Nem2): involved in, ISO
- skp1 (SCF ubiquitin ligase complex subunit Skp1): involved in, IMP PMID:15147872
- vid27 (WD repeat protein, Vid27 family, conserved in fungi and plants): involved in, TAS PMID:41676715

Further genes annotated to more specific terms (24):
man1, ase1, les1, vps24, tht1, ptp4, did4, vps32, spo5, imp1, vps60, ima1, ept1, pim1, tts1, did2, cut6, vps20, nem1, ned1, lem2, vps4, elo2, fas2

Identifier: GO:0006998
Synonyms: nuclear envelope organisation
Parent terms: is a membrane organization; part of nucleus organization; part of endomembrane system organization
Child terms with annotated genes: nuclear membrane organization (28)
